Organism: Homo sapiens
Source: CellMarker 2.0
Tissue: Undefined
Condition: normal

Marker genes (6):
- B3GAT1 (beta-1,3-glucuronyltransferase 1): reported as CD57; experiment (PMID 33939265)
- CD27 (CD27 molecule): experiment (PMID 33939265)
- CD28 (CD28 molecule): experiment (PMID 33939265)
- CD45RA: experiment (PMID 33939265)
- KLRG1 (killer cell lectin like receptor G1): experiment (PMID 33939265)
- TIGIT (T cell immunoreceptor with Ig and ITIM domains): experiment (PMID 33939265)

Cell type: Senescent CD8+ T Cell, Undefined
Papers: MicroRNA engineered umbilical cord stem cell-derived exosomes direct tendon regeneration by mTOR signaling. Aging cell 2021 (PMID 33939265)
